# epithelial cell differentiation (GO:0030855)

Organism: Caenorhabditis elegans
Source: WormEnrichr library GO Biological Process AutoRIF
Set type: genes linked to the term through PubMed papers that mention both

Genes (19):
- elt-7 (Transcription factor elt-7)
- enu-3.6 (ENhancer of Uncoordination)
- elt-2 (Transcription factor elt-2)
- unc-3 (Transcription factor unc-3)
- gld-1 (Female germline-specific tumor suppressor gld-1)
- vab-9 (Transmembrane protein 47)
- lin-39 (Homeobox protein lin-39)
- pha-4 (Defective pharyngeal development protein 4)
- pkc-3 (Protein kinase C-like 3)
- cye-1 (G1/S-specific cyclin-E)
- efn-4 (Ephrin-4)
- enu-3.1 (ENhancer of Uncoordination)
- unc-5 (Netrin receptor unc-5)
- elt-3 (Transcription factor elt-3)
- mig-14 (Protein wntless homolog)
- cdk-4 (Cyclin-dependent kinase 4 homolog)
- unc-6 (Netrin unc-6)
- skn-1 (BZIP domain-containing protein;Protein skinhead-1)
- atf-7 (Transcription factor atf-7)
